Disease: bronchiolitis
Species: Rattus norvegicus
Database: Alliance of Genome Resources disease annotations
Description: A lung disease that is an inflammation of the bronchioles, the smallest air passages of the lungs. It is caused by viruses and bacteria. The disease has symptom cough, has symptom wheezing, has symptom shortness of breath, has symptom fever, has symptom nasal flaring in infants and has symptom bluish skin due to lack of oxygen.
Identifier: DOID:2942
Synonyms: bronchiolitides
Parent terms: is a bronchitis; is a lung disease
Child terms with annotated genes: bronchiolitis obliterans (37)
Evidence codes: IEA electronic annotation

Associated genes (24):
- Adrb2 (adrenoceptor beta 2): implicated via orthology, IEA based on ADRB2 (Hsa)
- Ccl11 (C-C motif chemokine ligand 11): marker via orthology, IEA based on CCL11 (Hsa)
- Cd40 (CD40 molecule): marker via orthology, IEA based on CD40 (Hsa)
- Cdhr3 (cadherin-related family member 3): implicated via orthology, IEA based on CDHR3 (Hsa)
- Crp (C-reactive protein): marker via orthology, IEA based on CRP (Hsa)
- Gc (vitamin D binding protein): implicated via orthology, IEA based on GC (Hsa)
- H2-m10.6l (histocompatibility 2, M region locus 10.6 like): implicated via orthology, IEA based on HLA-B (Hsa)
- Il17a (interleukin 17A): implicated via orthology, IEA based on IL17A (Hsa)
- Il1b (interleukin 1 beta): marker via orthology, IEA based on IL1B (Hsa)
- Il1rn (interleukin 1 receptor antagonist): marker via orthology, IEA based on IL1RN (Hsa)
- Mbl2 (mannose binding lectin 2): implicated via orthology, IEA based on MBL2 (Hsa)
- Muc5ac (mucin 5AC, oligomeric mucus/gel-forming): marker via orthology, IEA based on MUC5AC (Hsa)
- Muc5b (mucin 5B, oligomeric mucus/gel-forming): implicated via orthology, IEA based on MUC5B (Hsa)
- RT1-A1 (RT1 class Ia, locus A1): implicated via orthology, IEA based on HLA-B (Hsa)
- RT1-A2 (RT1 class Ia, locus A2): implicated via orthology, IEA based on HLA-B (Hsa)
- RT1-CE1 (RT1 class I, locus1): implicated via orthology, IEA based on HLA-B (Hsa)
- RT1-CE11 (RT1 class I, locus CE11): implicated via orthology, IEA based on HLA-B (Hsa)
- RT1-CE14 (RT1 class I, locus CE14): implicated via orthology, IEA based on HLA-B (Hsa)
- RT1-CE16 (RT1 class I, locus CE16): implicated via orthology, IEA based on HLA-B (Hsa)
- RT1-CE2 (RT1 class I, locus CE2): implicated via orthology, IEA based on HLA-B (Hsa)
- RT1-M10-ps4 (RT1 class I, locus M10, pseudogene 4): implicated via orthology, IEA based on HLA-B (Hsa)
- RT1-M2 (RT1 class Ib, locus M2): implicated via orthology, IEA based on HLA-B (Hsa)
- RT1-S3 (RT1 class Ib, locus S3): implicated via orthology, IEA based on HLA-B (Hsa)
- Tap2 (transporter 2, ATP binding cassette subfamily B member): implicated via orthology, IEA based on TAP2 (Hsa)

Further genes annotated to more specific terms (35):
- Ace (angiotensin I converting enzyme)
- Ccl17 (C-C motif chemokine ligand 17)
- Ccl2 (C-C motif chemokine ligand 2)
- Ccl22 (C-C motif chemokine ligand 22)
- Ccl5 (C-C motif chemokine ligand 5)
- Ccl7 (C-C motif chemokine ligand 7)
- Cd86 (CD86 molecule)
- Csf2 (colony stimulating factor 2)
- Cxcl10 (C-X-C motif chemokine ligand 10)
- Cxcl11 (C-X-C motif chemokine ligand 11)
- Cxcl9 (C-X-C motif chemokine ligand 9)
- Edn1 (endothelin 1)
- Foxp3 (forkhead box P3)
- Gzmb (granzyme B)
- Gzmb-ps2 (granzyme B, pseudogene 2)
- Gzmbl3 (Granzyme B-like 3)
- Gzmc (granzyme C)
- Gzmc-ps2 (granzyme C, pseudogene 2)
- Gzmc-ps4 (granzyme C, pseudogene 4)
- Gzmfl1 (Granzyme F like 1)
- Gzmn (granzyme N)
- Il13 (interleukin 13)
- Il4 (interleukin 4)
- LOC100361261 (uncharacterized LOC100361261)
- LOC102553861 (granzyme-like protein 1-like)
- Mmp9 (matrix metallopeptidase 9)
- Muc1 (mucin 1, cell surface associated)
- Nod2 (nucleotide-binding oligomerization domain containing 2)
- Nos2 (nitric oxide synthase 2)
- Nos3 (nitric oxide synthase 3)
- Scgb1a1 (secretoglobin family 1A member 1)
- Sftpd (surfactant protein D)
- Tlr9 (toll-like receptor 9)
- Tnfrsf1a (TNF receptor superfamily member 1A)
- Tnfrsf1b (TNF receptor superfamily member 1B)
